Organism: Xenopus laevis
Source: Gene Ontology annotations
Aspect: biological process
Evidence codes: IEA electronic annotation; ISS sequence or structural similarity

Genes annotated directly (4):
- bag6.L (BAG cochaperone 6 L homeolog): acts upstream of or within, ISS
- bag6.S (BAG cochaperone 6 S homeolog): acts upstream of or within, ISS
- lama4.L (laminin subunit alpha 4 L homeolog): acts upstream of or within, IEA
- lama5.L (laminin subunit alpha 5 L homeolog): acts upstream of or within, IEA

Further genes annotated to more specific terms (5):
lhx1.L, wdpcp.L, septin7.L, wnt11.S, dact1.S

GO term: regulation of embryonic development
Any process that modulates the frequency, rate or extent of embryonic development.
Identifier: GO:0045995
Parent terms: is a regulation of multicellular organismal development
Regulates: regulates embryo development
Child terms with annotated genes: regulation of gastrulation (3); regulation of embryonic cell shape (2); positive regulation of embryonic development (1)
